polyprenyl diphosphate synthase complex
Candida albicans SC5314, Gene Ontology annotations

A complex that possesses polyprenyl diphosphate synthase activity involved in the synthesis of the isoprenoid chain of ubiquinone whose length varies between organisms.

Identifier: GO:0032476
Parent terms: is a transferase complex
Child terms with annotated genes: dehydrodolichyl diphosphate synthase complex (3)
Aspect: cellular component
Evidence codes: IBA biological aspect of ancestor; IEA electronic annotation

Genes annotated directly (1):
- CAALFM_CR00570WA (trans-hexaprenyltranstransferase): part of, IEA; IBA

Further genes annotated to more specific terms (3):
NUS1 RER2 SRT1
